Dent disease 2
Drosophila melanogaster, Alliance of Genome Resources disease annotations

A Dent disease that is characterized by low molecular weight proteinuria and other features of Fanconi syndrome but typically do not include proximal renal tubular acidosis and that has material basis in mutation in the OCRL gene on chromosome Xq26.

Identifier: DOID:0081454
Synonyms: DENT2; dent disease type 2
Parent terms: is a Dent disease
Evidence codes: IEA electronic annotation

Associated genes (1):
- Ocrl (Oculocerebrorenal syndrome of Lowe): implicated via orthology, IEA based on OCRL (Hsa)
